NEXN-AS1 (NEXN antisense RNA 1)
Homo sapiens, LncTarD

Positively regulated targets (1):
- NEXN (nexilin F-actin binding protein): Atherosclerosis, chromatin remodel, inflammatory response(+); PMID 30589415
